# abnormal neuron apoptosis

Organism: Mus musculus
Source: Mouse Genome Informatics, Mammalian Phenotype annotations of single-gene genotypes

change in the timing or the number of neurons undergoing programmed cell death

Genes whose perturbation gives this phenotype (7):
- Ascl1 (achaete-scute family bHLH transcription factor 1): Ascl1<tm1(Neurog2)Fgu>/Ascl1<tm1(Neurog2)Fgu> PMID:16690754; Ascl1<tm1And>/Ascl1<tm1And> PMID:16690754
- Bdnf (brain derived neurotrophic factor): Bdnf<tm1Jae>/Bdnf<tm1Jae> PMID:9472042
- Casp2 (caspase 2): Casp2<tm1Yuan>/Casp2<tm1Yuan> PMID:9573047
- F2r (coagulation factor II thrombin receptor): F2r<tm1Ajc>/F2r<tm1Ajc> PMID:14980205
- Magoh (mago homolog, exon junction complex core component): Magoh<Mos2>/Magoh<+> PMID:20364144
- Med1 (mediator complex subunit 1): Med1<tm1Rgr>/Med1<tm1Rgr> PMID:10882104
- Ngfr (nerve growth factor receptor (TNFR superfamily, member 16)): Ngfr<tm1Jae>/Ngfr<tm1Jae> PMID:9472042

Further genes annotated to more specific terms (207):
Adcyap1, Aifm1, Akt3, Apaf1, Apc2, Arfgef1, Arhgap1, Astn1, Atp6v0a1, Atp7a, Atxn2l, B3gnt2, Bag6, Bax, Bbs1, Bcl2l1, bella, Braf, Btg1, Caprin1, Casp12, Casp3, Casp6, Casp9, Cast,
Ccl2, Cdk5rap2, Cep55, Cers1, Chrna7, Cit, Clp1, Cnr1, Copb2, Coq9, Cx3cl1, Cx3cr1, Dapk1, Ddit3, Dffa, Dnmt1, Drd2, Dusp1, Dync1h1, Efhd1, Egln3, Elavl4, Eml1, Epm2a, Erbb3,
Faf1, Fas, Fasl, Fgf8, Fmc1, G3bp1, Gal, Gclm, Gfra3, Gpr37, Gpx1, Gria2, Grin1, Grm2, Grn, Gstm1, H2bc21, Hax1, Hif1a, Hipk2, Hnrnpab, Hpca, Hpdl, Hrk, Htra2,
Hyou1, Igf1, Il10, Il34, Il6, Immt, Insm1, Jun, Kdm2a, Kidins220, Kif20b, Kras, Lancl1, Lbr, Lig4, Lncbar, Lynx1, Maged1, Maob, Map3k12, Mapk10, Mapk8ip1, Mapt, Marveld1, Mast1,
Mboat7, Mcph1, Mir124a-1, Mir124a-1hg, Mir326, Mir425, Mir592, Mks1, Mmp9, Mocs2, Morc2a, Mutyh, Naip1, Ndfip1, Ndrg2, Nos1, Nos3, Nova1, Nox4, Npas4, Nr4a3, Ntf5, Ntrk1, Ntrk2, Ogg1,
Oxr1, Pafah1b1, Panx1, Park7, Parl, Parp1, Pcdhg, Perp, Pex11b, Pianp, Pink1, Pitx3, Pla2g4a, Plg, Plp2, Polb, Ppil1, Ppp1r9b, Ppt2, Prdm12, Prkn, Prnp, Psen1, Ptgs2, Pycr2,
Rapgef3, Rasd1, Rb1, Rbl2, Rel, Rela, Ret, Rps6ka5, Rps7, S1pr1, Sarm1, Setx, Six1, Slc18a1, Slc18a2, Slc22a3, Slc6a3, Snca, Sncg, Sox11, Sp9, Spp1, Srr, Stat1, Stim2,
Sumf1, Surf1, Syngap1, Tal1, Tgfb3, Tlr2, Tlr4, Tmem175, Tnfrsf1a, Tnfrsf1b, Trp53, Trp53bp2, Trp73, Trpc5, Tuba1a, Tubb2b, Tubb4a, Ube2k, Ucp2, Ugt1a2, Unc5a, Upk1a, Usp14, Vegfa, Washc4,
Xrcc2, Xrcc4, Xrcc5, Xrcc6, Zbtb18, Zdhhc13, Zdhhc17

Identifier: MP:0003202
Synonyms: abnormal neuronal apoptosis
Parent terms: is a abnormal apoptosis; is a abnormal neuron physiology
Child terms with annotated genes: increased neuron apoptosis (145); decreased neuron apoptosis (70)
